Organism: Mus musculus
Source: MSigDB 2026.2.Mm, Mammalian Phenotype Ontology

Members (34):
Adra1b, App, Arsg, Arx, Atp1a3, Atp6v1b2, Bace1, Bex3, Camkmt, Chrnb2, Disc1, Esr1, Fmr1, Gabbr1, Gabbr2, Gabra1, Gm2a, Grin1, Htr2c, Il33, Kalrn, Nps, Nr4a2, Otc, Phf8,
Plppr5, Rnf180, Ryr3, Slc2a1, Sp4, Tacr3, Thop1, Tnc, Vrk3

Set: MP_IMPAIRED_PASSIVE_AVOIDANCE_BEHAVIOR
decrease in or absence of the latency of an animal to enter an hostile environment where it receives a unpleasant or punishing stimuli applied previously
Exact source: MP:0004000
